Curated Gene Ontology annotations of one organism
Evidence codes: EXP inferred from experiment; ISS sequence or structural similarity

4-hydroxyproline epimerase activity (molecular function, GO:0047580)
- RHE_CH00452 (4-hydroxyproline 2-epimerase): enables, EXP PMID:24980702

protein homodimerization activity (molecular function, GO:0042803)
- hemF (Oxygen-dependent coproporphyrinogen-III oxidase): enables, ISS

transaldolase activity (molecular function, GO:0004801)
- tal (Transaldolase): enables, ISS

cytoplasm (cellular component, GO:0005737)
- eryH (L-erythrulose-1-phosphate isomerase): located in, ISS

plasma membrane (cellular component, GO:0005886)
- lpxf (Lipid A 4'-phosphatase): located in, ISS
- fixP (Cbb3-type cytochrome c oxidase subunit FixP): located in, ISS
- lpxE (Lipid A 1-phosphatase): located in, ISS

Organism: Rhizobium etli CFN 42
